Gene list: PMC7065907-elife-54435-supp2.xlsx-RIOK1 Kd Vs WT-Unnamed 2 RIOK1
Species: Homo sapiens
Database: Enrichr library Rummagene kinases
Study: PMC7065907
Set type: gene sets mined from supplementary tables of open-access papers
Resource: https://rummagene.com/

Genes (118):
ACP1, ALYREF, ASCC3, ATXN2, BCKDK, BOP1, CCT3, CIRBP, CKAP4, CLNS1A, CLPB, CSNK2A2, CSNK2B, DDX1, DDX5, DHX9, EIF1AD, EIF3A, EIF3B, EIF3D, EIF3E, EIF3H, EIF3I, EPB41L3, EPRS1,
EWSR1, FASN, FBL, FUBP1, FUS, G3BP1, GTF2I, HAX1, HDLBP, HNRNPA1, HNRNPA1L2, HNRNPA1L3, HNRNPA2B1, HNRNPH1, HNRNPH2, HNRNPM, HNRNPU, IRS4, KHSRP, LARP1, LRRC47, LSM14A, MTDH, NFS1, NOB1,
NONO, NUCLEOLIN, NUFIP2, OTUD6B, PABPC4, PCMT1, PDCD4, PES1, PHB1, PNO1, PRMT5, PRPF6, PRRC2C, PYM1, RACK1, RIOK1, RIOK3, RPL13, RPL19, RPL23A, RPL7A, RPL8, RPL9, RPS10, RPS11,
RPS13, RPS14, RPS15, RPS15A, RPS16, RPS17, RPS18, RPS19, RPS2, RPS20, RPS21, RPS23, RPS24, RPS25, RPS27A, RPS28, RPS3, RPS3A, RPS4X, RPS5, RPS6, RPS7, RPS8, RPS9, RPSA,
RPSA2, RTCB, RTRAF, SERBP1, SFPQ, SND1, SNRNP200, SNRPD3, SUPT5H, SYNCRIP, TRIM28, TSLIG3A, TSLIG3B, TSR1, UBE2O, USP16, WDR77, WIZ
